Transcription factor: NKX6-3 (NK6 homeobox 3)
Species: Homo sapiens
Database: ChEA3 tissue library, skin
Content: genes co-expressed with the factor in samples of this tissue

Co-expressed genes (300):
RP11-775L16.1 FTHL17 STRA8 MAGEA9B IGKV7-3 CLEC2L RP11-215H18.5 OR56A3 IGHV2OR16-5 RP11-679I18.4 RP11-810K23.7 XXBAC-BPG248L24.10 VN1R96P WASF5P IGLV3-30 POU2AF2 AC000095.9 RP11-298E10.1 HOMER2P2 PYY2 IGHV3OR16-6 SPATC1 AP000350.7 NBPF4 IGKV1OR2-11
IGKV1OR2-9 IGLJ1 S100A9 IGHV3-79 RP11-432I13.5 USP32P3 FAM157A RHPN1 IGLV3-29 RP11-326K13.2 IGKV2-14 PRSS50 PILRB LILRP2 IL17A NBPF6 S100A7 CT45A9 AP000350.8 IGKV1OR9-1 COL22A1 TRIM17 IGLV5-37 IGHV4OR15-8 AMDHD1
DNAH17 SLC9A3P2 AC006466.5 RP11-536C10.13 RP11-799D4.1 LLNLF-173C4.2 RP11-118M12.1 AC009477.7 SLC29A4P1 DUX4L13 AC090955.5 CTAG1A TRBV11-1 IGHV3OR15-7 MED15P8 RP4-669L17.8 OR56A1 RP11-347H15.1 AC006328.9 RP11-15D14.1 BNIP3P2 CTAG1B NEU4 OTX2P1 AC023274.6
C3orf22 GALNT8 GRIN2D IQCF2 ZNF70P1 KRTAP13-5P RP11-65J3.6 IGKV1-16 RABEPKP1 IGKV1D-13 PRSS21 CDCA4P3 RP11-434H6.2 IGFL1 ADGRL1 AC007322.1 RP11-267M23.7 RP11-436P7.2 LARGE2 RP13-16H11.9 RP11-88I21.1 AL589743.1 RP11-555K2.1 IGHV1OR15-9 PRSS46P
DNM1P24 RP11-666O2.1 IGKV2-4 SULT4A1 HMGN1P6 NGB IGLVI-63 RP13-60P5.2 IGKV3D-15 CTD-2085J24.5 RUNDC3A RP3-407E4.2 CA9 RP11-536C10.9 AOC2 MTNR1B TMEM202 ARHGAP4 RP11-812E19.5 IFITM5 OR5M10 DOK3 RP11-206L10.2 PGGHG IFNL4P1
NEK4P2 MBD6 TRAV1-2 IGFL1P2 CRYGN CH507-216K13.1 PRR22 C19orf84 IGLC4 IGLC3 LLNLF-173C4.1 RP11-989E6.1 TRBV5-2 BHLHA9 EFNA1 SOHLH1 MAPK15 IGHJ2P AP000351.4 CPT1B TLR12P RP11-109P14.2 IRF3 EPHA10 GS1-466O4.2
SLC6A10P RP11-170L3.7 AC073869.2 PALD1 ZNF444P1 OR10U1P RP11-552J9.11 PGAM1P13 VN1R64P RP11-15E18.3 ZNF276 CICP20 SAPCD2P1 AGPAT5P1 ZMIZ2 AC138035.3 RP11-104H15.12 CBY2 OR6C2 RNF10P1 AC136616.1 RP11-34P13.15 MTND3P24 IGHV3OR16-7 CDY22P
PFN3 FAM187B AC134915.1 MOS RP11-635O16.1 DNM1P49 IGHV1OR15-3 AC009060.1 LL0XNC01-16G2.1 DUX4L31 AC109486.1 RP11-390F10.3 FBXO41 LY6L OR4M1 RLN3 KCNC3 SSTR5 RP4-620E11.5 LRRK1 F12 PABPC1L2B AL136097.1 PRSS45P ADAMTS8
RSPO4 MIOXP1 PRSS42P CA11 POLR3KP1 ZDHHC19 KIF2B TRBJ2-6 SLC25A39 SSPOP TSPY9 CCDC166 CHST13 ADAM6 LRFN2 RBMY2EP CACNG5 AP000351.13 BCL3 GTF2IP6 CCNB1IP1P2 PRKACG AC110754.3 PNMA3 SLC38A9
PPY2P TRIM15 GSTM1 FAM163B OR7E140P PRR36 CACNA1I SYNGAP1 IGHV3-54 PRM2 IGLV3-24 RP11-304C16.2 AC008984.7 POM121L12 KB-1125A3.14 HTR1E PDZK1IP1 TRBV10-2 MYCLP1 SIGLEC30P RP11-812E19.9 RP5-1128N12.2 LRRC3C RNASE10 C2CD4D
CCDC92B RP11-588F10.1 AC009286.1 C15orf40 LGALS7B JPH3 THEM7P CTD-2104P17.1 EPHA8 BCRP9 RTP5 IGHV3-22 IGKV1-32 OR2W5 JPH4 ACTRT2 EPHA1 RP1-85D24.2 RP11-296L22.7 SPEM2 IGHVIII-11-1 R3HDM4 RAB6C-AS1 ALPL CCL11
VN1R28P GCGR IGKV3-11 PALM3 PTGDS OR1AC1P SLC5A6 QTRT1 CENPVL3 TCF15 RP11-572M11.2 UGT1A12P RP11-63K6.5 NUP210 ULK1 SCX RBPMS2 IGHV3-16 ANKRD54P1 UBE2V1P4 OR4N4 SLC12A9 SYT3 RP11-492O8.1 RP11-366M4.14
